ZNF430 (zinc finger protein 430)
Homo sapiens, ChEA3 tissue library, retina

Content: genes co-expressed with the factor in samples of this tissue

Co-expressed genes (300):
ZDHHC15, ZNF493, ZNF347, ZNF850, ZNF527, ZNF383, ZNF562, ZNF101, ZNF100, GK5, ZNF480, ZNF506, ZNF426, TPM3P9, CRYBB2P1, ZNF788P, TCEANC2, ZNF200, KRABD5, ZNF829, THUMPD1, ZNF766, FIRRM, KPNA5, ZNF675,
ZNF546, ZNF66, ZSCAN30, ZNF19, PCDHA4, ZBTB8B, ZNF774, PACRGL, GSDMB, C15orf40, C2orf92, AR, ARHGAP15, SEPTIN7P2, ZNF286B, ODF2L, ZNF814, CEP43, ZNF225, TTC34, AP002962.1, FAM241A, EPPIN, LHFPL5, TRPM8,
ZNF557, TPRXL, COL28A1, BLOC1S6, KIAA2012, MCM9, ZNF765, TMEM45A, PRDM7, FGF13, KIR3DX1, TCAF2, KLF8, TBC1D8B, ZKSCAN3, SPATA6L, SKINT1L, FRK, SLC35E3, ZNF490, AC008072.1, RP11-9J18.1, ANXA13, LINC00680, ZNF442,
MTND6P14, FAM221A, USP33, RP11-749H20.3, CFAP251, MIPOL1, SRD5A1, USP8, RP11-47I22.4, ZNF26, HTN1, CA5A, TAMM41, HTN3, ZNF780A, CTC-281F24.3, SPINK9, NEDD4, NXNL2, KATNAL2, ARL10, ACBD7, ORC4, KCNV1, RAD51D,
AL356289.1, RP11-307A17.2, RP11-167N24.3, LRRC74B, SPN, DIPK2B, SULT1B1, CCDC30, AC024560.3, MOSPD2, LCLAT1, PGBD2, ATP9B, PLA2G2D, ADGRF2P, EFHC1, ANKLE1, ASTN2, SFT2D2, ABCA9, WHAMMP2, AL138479.3, CCDC90B, SPATA2P1, ABO,
OPRM1, LPAL2, CYB5R4, CYP46A1, CDH26, RP5-1000K24.2, ADGRF1, INTU, RP11-271K11.5, TNFRSF9, RPS6KA5, TAC4, INO80C, OR7E94P, SULT1C5P, USHBP1, HYKK, MTND5P3, TMCO5B, FCRL5, FBXO15, RPP14, POTEC, ZNF431, ASB4,
SEL1L2, KIAA1328, XRCC2, ZNF333, MORC4, GABPB2, EFCAB5, XAF1, ACSM2A, MTCYBP16, KCTD19, CCDC169, ATP10B, NOS1, AC079248.1, CCDC144A, RP11-128B16.5, CFAP69, ASB3, RP11-536C10.3, IQCF3, CYP4F8, FSIP2, CYP4F11, ARHGAP28,
CNR2, ZNF826P, OLA1P3, EFCAB12, SPP2, CYB5R5, PGBD4, HELB, KLRD1, WHAMMP3, FMO5, ANKRD20A19P, ZNF585A, BTNL9, B4GALNT2, ACSM2B, KIR2DL3, RP11-402K9.1, DNTTIP2, AKR1B15, SLFN12L, ADAM32, VWA3B, ALG11, OR4A14P,
HTRA4, ZNF471, PPIAL4G, CSPG4P12, NECTIN4-AS1, RSPRY1, RDH16, ZC3H8, TRGV8, C4orf36, APOL4, FFAR4, AC079753.4, ZNF429, SHISAL2A, AC073065.3, CPN2, HLA-DQA1, TMEM182, ZNF571, ACSM5P1, MTND5P35, GLIPR1L2, C8orf34, EFCAB11,
RPL23AP82, MAB21L3, TAF8, HNRNPA1P54, MUC17, MOBP, TNIP3, CHST12, GOLGA2P11, ZNF793, EFCAB3, GYG2P1, HINFP, FBXO24, ACADSB, DYNAP, MTCO3P17, RP11-526A4.1, ANKRD26P1, RP11-386I23.1, CHP2, RP11-455G16.1, LMNTD1, NBPF9, ATAD3C,
TMEM212, CEACAM22P, CYP4A11, ZNF556, CAPS, DPPA4, TBC1D32, PDE1B, CCDC122, PATE4, MTCO3P13, PLEKHM1P1, PLA2G7, APELA, CCDC125, ANGPT4, RP11-368M16.3, CFAP54, DELEC1, LRRC77P, CYP2C9, DNAH3, NANOG, LINS1, SHC4,
ERVFRD-3, ZNF445, IGSF6, AC004980.9, LILRB4, RPS4XP5, SULT2A1, MTND5P32, MPV17L, TLR10, HMGB1P17, KLHL6, MTND1P15, RPAP2, CTCFL, FCGR2B, CLEC2D, TEX9, GABRP, RP5-1198O20.5, IDO2, WDPCP, SCIMP, MYLK3, RP11-286N22.8
